# CD1c-positive Myeloid Dendritic cell - Lymph Node

Organism: Homo sapiens
Source: Enrichr library HuBMAP ASCTplusB augmented 2022
Set type: marker genes of a cell type
Resource: https://hubmapconsortium.github.io/ccf-asct-reporter/

Genes (106):
ABCB4, ADAMDEC1, ADAP2, APOC1, ARHGAP24, ATP8B4, BCL11A, BTK, CD180, CD19, CD1C, CD1D, CD1E, CD22, CD300LB, CD300LF, CD36, CD40, CD74, CD80, CD86, CIITA, CLEC10A, CLIC2, CMKLR1,
CSF1R, CSF2RB, CTSS, CYBB, DNASE1L3, EBF1, FCER1G, FCER2, FCGR2B, FCN1, FCRLA, FGD2, FGL2, FPR2, GAPT, HCK, HLA-DRA, HLX, HNMT, IGSF6, IL13RA1, IRF8, ITGAX, JCHAIN, JUP,
KLHL14, LILRB1, LILRB2, LILRB4, LPAR1, LRRC25, LY86, MARCKS, MEF2C, MNDA, MPEG1, MS4A1, MS4A6A, MS4A7, NAPSB, NFAM1, P2RX1, P2RY12, P2RY13, PAX5, PLBD1, PLD4, PNOC, PTGDS, PXDC1,
RAB31, RASSF4, RNASE6, RUBCNL, SCARF1, SIGLEC10, SIGLEC14, SIGLEC5, SIGLEC7, SIRPA, SIRPB2, SLAMF8, SLC15A3, SLC1A3, SLCO2B1, SULF2, SYNPO, TBC1D9, TCF4, TCL1A, TFEC, TIFAB, TLR4, TLR7, TMEM119,
TMEM176A, TMEM176B, TNS3, TRIO, WDFY4, ZNF366
